# INA6

Organism: Homo sapiens
Source: Enrichr library DepMap CRISPR GeneDependency CellLines 2023
Set type: genes whose CRISPR knockout reduces the fitness of a cancer cell line
Resource: https://depmap.org/

Genes (535):
QRICH1, FOXO1, C19orf67, TMEM167A, VOPP1, RMND5A, HSP90AB1, LAMTOR4, UBE2J2, CTNS, LAT2, CNN2, HSD17B10, ARMC10, PPA2, UBA5, CHST8, AARS2, CAD, CDCA3, XRCC2, VCPIP1, RSRP1, SLC3A2, CYB5B,
PROS1, STARD7, CERS2, MPV17L2, KPNA2, IMPDH1, SLC25A24, PNMA6A, MARCHF5, SYNCRIP, TSC22D2, CLK2, CDC25A, MICOS13, PF4, PIMREG, SCARF2, GET4, IQCB1, MRPS35, RNF115, RPRD1B, HERPUD1, VPS45, EARS2,
COA5, TTLL5, IFITM2, PIM2, TCF3, RING1, VAPA, PRDM1, IL6R, IPPK, NDUFV1, BTAF1, COG5, UMPS, MRPL1, DCAF15, PRDX2, NDUFB4, TADA2B, PTBP1, PPARGC1B, TYRO3, PFDN4, ZFAND5, DDX19A,
CNOT2, SCYL1, MTRFR, SMS, ZNF460, HSBP1, YIPF3, SRM, FKBP1A, ITPK1, WDR45, CRACDL, PAK6, USP19, METTL17, PRUNE1, ASNSD1, ITGA10, VDAC2, DENND2D, CIART, GABPB2, NDUFA8, SLC25A33, ARF6,
VTI1B, NOA1, RFK, OR2T27, GAB2, FAM50A, ZNF217, DUOX2, SPINT1, CA5A, PPCDC, LRRC71, C8orf33, POC1A, KHDC1, GJA3, RBM12, FARS2, CRAMP1, COXFA4, TRIM46, ELOF1, CARS2, PQBP1, H2AC25,
PTCH2, DPH1, UBE2G2, KRTAP4-3, CLDN6, ATP5ME, DDX1, LIPT1, MTRF1L, MTF1, LYSMD1, ACAD9, SCAF8, MRPL3, MIDEAS, TFAP4, RICTOR, STEEP1, PARS2, DRAP1, PIGH, SLC4A7, TUBB4B, NPRL2, KIAA1143,
AMPD1, C1QBP, OR4K1, PSMF1, GOLGA7, MRPL23, CDH24, ATP23, PCED1B, ETV3, SGCE, ZNF839, SOWAHC, KIAA2013, CBFB, IMPDH2, MAP7D1, KMT2D, UNC50, GOLGA6B, TAF13, MED24, DPPA5, EGR2, ANKRD11,
GPATCH8, ZNF318, AMY2A, UBL4B, CNOT9, MRPL58, SH3GL1, ATP5MG, CACNB3, MORC2, MAF1, INS, FOXK1, CIRSR, H2AC21, VPS54, MTA2, NEU2, KLHL11, NEUROD2, COX6C, TNS2, SETDB1, IRF4, CDK8,
DNAJB11, KGD4, AIP, DAP, ACTR1B, ARHGAP45, CXXC1, TBC1D28, MRPS18C, NUTM2A, DMRTB1, SGPL1, MBTPS2, FTCD, TCERG1, SSBP3, P2RY6, CAND1, DMAC1, NDUFC1, COASY, ATIC, TRMT10C, UFL1, STX4,
TMEM201, CDK5RAP2, NDUFA6, RTRAF, PAGR1, CCR10, BRI3, NRAS, SUCLA2, HSF1, DMRTA2, TRIM45, UQCRQ, BLTP2, ADAMTSL4, CASC3, DIP2B, MBNL1, TLCD3B, KIF27, YTHDF2, APC, ABHD11, PDZK1, MRPL18,
H2AC7, BRD7, THEM5, UBE2K, OCLN, FADD, ARID1A, CRYGD, SUPT7L, MICB, WARS2, WNT2B, PMM2, MEF2B, MTCH2, FSCN2, SLC25A41, SESN2, ALAD, DMXL1, GOT2, CLUH, DIDO1, THOC6, FBLIM1,
COG6, COG2, HNRNPD, RNF168, GPAT2, UBR5, CSDE1, TAFAZZIN, CHKA, XPO4, BOLA3, MTG1, FANCL, GGN, FOLH1, NDUFS2, POLQ, KCNJ4, CSTF2, POLG2, PHF12, RELA, VSTM4, TESK1, TMEM230,
TFAP2C, HNRNPA1L2, BIRC6, IGF1R, ZNF787, CSH2, GGNBP2, DLST, MIB1, SPCS1, HAPSTR1, TKT, SETD2, RANBP3, RCOR1, NDUFB6, PITRM1, LCMT1, MYL6B, MRPS26, KRTAP10-9, CHTOP, CCDC74B, CNPY2, RNF181,
NONO, ARL4D, ENSA, UBE2S, NFU1, MARCHF8, KHDC4, TADA1, DLD, PPME1, GTSE1, NSUN4, MRPL14, H2BC26, MEN1, TUBE1, SMCHD1, FLII, MKRN1, CYC1, MIOS, NDUFAF4, PDCD6, NMNAT1, SEPHS2,
FANCC, MTF2, ATMIN, SNRPA, TAF6L, NPEPPS, MRPS31, ENO1, H1-2, DPY19L2, OR10C1, SH3BP5L, CPOX, DEPDC5, KCNK4, USP18, STN1, ARID2, HEATR3, PHF24, RPIA, NFKBIE, UQCRB, FLVCR1, MED10,
SLC25A20, EP300, ATF1, MRPS27, COQ2, PAQR6, WDR86, MRPL24, RCOR2, TRAPPC2L, TSTD1, GDPD5, DNAJB13, IL6ST, NOTCH2, EMID1, LIN7C, DUSP22, PET100, RTTN, PLEKHM1, IRS1, XBP1, ZNF593, CACYBP,
UQCC3, ALOX5, CXCL2, HNRNPA1, BMF, COX5B, TLE3, RANBP1, RFFL, HUS1, COX15, ATP1B3, MTHFD1, MRPL50, OTUD5, CBLL1, RSAD1, ELMOD3, CARM1, NCDN, ZFP36L2, OLFML3, EFR3A, PFAS, MRPS6,
STRIP1, CPAMD8, PPIH, MRPL20, MICOS10, HEXIM1, ASPM, C17orf58, GIGYF2, RNF11, GZMH, NDUFAF2, DPH2, HARS2, P2RY2, ARHGEF5, LARS2, TEN1, EIF4E2, TCF12, SLC25A5, TRNAU1AP, DPPA2, MUC20, KEAP1,
SHB, CENPX, YJEFN3, DTD1, LST1, PLEKHN1, FBXL6, REX1BD, CHCHD3, COX11, POLR2M, MICU1, COG7, RUNX1T1, SPI1, ZDHHC18, NUDT16L1, TOMM70, GLS, UROS, WDR26, OSBPL9, MRM2, WASHC2C, DNAAF5,
UCK1, TECR, KRTAP17-1, GLRX5, SPMAP1, PACSIN3, NCOA4, UFM1, SHE, MINDY1, MPV17, ZNF143, SCNM1, MED19, SLC25A29, ATP6V0E1, MRPL15, AMFR, TPSG1, NDUFV2, TIPRL, FBXO11, PET117, DAZAP1, SV2A,
MNT, ZBTB3, TRIM28, PCGF5, TPBGL, NDUFB8, STAG2, ADAT3, RTN3, ARPP19, POU2AF1, NDUFA2, OR4C46, TTC7A, BCAN, NME2, COA7, LSM12, RARS2, FPGS, MANF, H2AC8, FURIN, UBA6, XKR7,
KCNK12, THAP12, TMEM97, IGSF3, MACROH2A1, PCGF1, AHCYL1, YIPF5, NAMPT, FAAP100
